# ZNF541 (zinc finger protein 541)

Organism: Homo sapiens
Source: ChEA3 tissue library, other lower GI
Content: genes co-expressed with the factor in samples of this tissue

Co-expressed genes (300):
DYTN, FSCN1P1, BCAP31P1, BTBD6P1, RP11-51L5.7, HERC2P7, CHCHD3P3, ZNF534, TM4SF19-DYNLT2B, KRT8P48, RP3-437C15.1, RP5-1047A19.6, RP11-571M6.15, CH17-296N19.1, RNF5P1, MTND2P21, RP11-409C19.2, BHLHA15, EEF1B2P7, LAMTOR3P2, TRBV4-1, MKRN9P, AC006116.27, ZPR1P1, KRT18P51,
WFDC6, RP11-350E12.5, OTUD4P1, RPL12P28, SHLD2P2, LRRC56, SLC2A14, CTD-2587H24.4, TSGA13, ASGR1, BTG4, RPS4XP9, ROPN1, LILRA2, GGT4P, NKAIN2, RP11-428G5.7, AC004980.10, FMO9P, AC004938.5, CDSN, KRT82, RP1-191J18.65, CTAG1B, VN2R19P,
RCC2P3, NLRP4, ALG1L5P, BTBD10P1, RP11-1H8.4, CTAG1A, FEN1P1, RP11-104H15.12, RP11-536P16.5, ABCB10P3, AC116050.1, CTD-2550O8.5, KRTAP5-10, SPMIP8, PRKAG3, DEFB4B, YBX1P7, MARK2P9, AC108479.2, PCMTD1P1, CAPN10, GRAMD4P7, RP11-193H5.2, AF013593.1, MTCO1P14,
DND1, BUD13P1, RP11-347C12.1, SPMIP2, AL135791.1, SINHCAFP1, OR6K1P, GPRC5D, RPSAP45, ATOH8, HTR3C, RP11-290L7.5, GABRR1, CH507-9B2.4, LY6G5B, S100P, SPDYE8, TEX14BP, ARL2-SNX15, PSMD4P1, NOXO1, SURF1, DUS2, EEF1DP4, GBP6,
NUTM1, TTC9B, PCNPP1, RPL7P17, GTPBP3, EEF1A1P26, ASIC4, RP11-290L7.3, SPACA7, FAM24B, RPL31P15, GPS2P1, RNF223, CTD-2666L21.2, PLAC8L1, HMGB1P8, RPL34P18, RP11-496D1.2, AC004985.12, AC024592.12, RP11-529H22.1, KLHDC7B, AMHR2, RPSAP6, ARHGEF33,
SRPK3, CELF5, RP11-1099M24.7, RP11-106M7.4, RP11-157F20.1, RP11-824M15.3, RP11-270M14.1, CFAP300, RP11-177A2.5, DIRAS3, SAMD10, AC019181.3, FTH1P1, RP11-296P7.4, ICAM4, RGPD3, RP11-99A14.1, ODAM, CHRNA10, ZC2HC1C, ACER1, RP11-215P8.1, RP11-832N8.1, PIK3IP1, AL049829.1,
PRDM14, C15orf62, RP11-630I5.1, SYNPO2L, RP11-460E7.8, DEFB1, RPS18P6, SALL4, RASL10A, KRT8P3, RP11-374M1.10, SPX, AC008686.1, WTAPP1, RP1-34L19.1, PSME2P2, C1orf167, PVRIG2P, FAM174C, PRRT4, CX3CL1, YBX1P6, AC092933.4, KIRREL3, S100A1,
WDR83, AL049794.1, AC068533.7, CDKN2D, SLC66A1LP, AC012513.4, RP11-407P15.1, DSCAML1, SVOP, DLX1, MSANTD1, SLC49A3, FLOT2, CA6, RFX2, STK32C, RP11-486O13.3, TSACC, RRP8, ENAM, OR1AB1P, CDC42P5, NACA4P, CH17-124M20.1, LPAR2,
KB-226F1.4, C19orf33, SLC6A12, PEDS1, RP11-115D7.3, VCF1, MTND1P15, GS1-124K5.9, UNC45B, CAMK2A, GNL3LP1, SLC26A8, AL928654.7, TBC1D3JP, CPLX1, ABCB9, RP11-193H5.8, PLA2G2D, AGAP3, HMGB1P35, RP11-405L18.4, PRSS40A, POU6F1, CRIP1, RPUSD1,
SLC9C2, NRL, CLCF1, SNTG1, RP1-182O16.1, DUSP8P5, RP11-327P2.7, RP11-111H13.1, BAG1, RPS3AP44, PRR19, SLC9A7P1, ZNF787, IGHMBP2, RP11-618P17.4, OPRD1, CASS4, SPATA31C1, FAM120A2P, E4F1, RPS17P2, TCHH, PTGER1, NLRX1, RP11-49K24.6,
TMOD4, RP11-51L5.2, RP11-168J18.6, RFNG, ABHD12B, AIFM2, ARSK, TMEM52, ZC3H18, CPA4, RPL17P50, GAPDHP62, AC013474.4, RNASEH1, TIGD4, OR7E36P, AC005822.1, SLC47A2, HRCT1, ENTR1, GGTLC3, ASB11, FADS3, HDAC11, CLIC3,
PANO1, LIME1, MAPRE3, SLC26A11, ALDH3A1, RP11-309L24.6, SCGB2A2, ITPRIPL1, PGBD5, DHX34, BORCS6, MARS2, CREG2, RP11-616K22.1, PSEN2, CTD-2666L21.3, PMCHL2, PLA2G4E, DIPK1C, GPN2, NTRK1, CCHCR1, GS1-124K5.2, RP11-62J1.3, LCMT2
